# decreased B-1 B cell number

Organism: Mus musculus
Source: Mouse Genome Informatics, Mammalian Phenotype annotations of single-gene genotypes

reduced number of the subset of B cells found predominantly in the peritoneum, pleural cavities, and spleen, and enriched for self-reactivity

Genes whose perturbation gives this phenotype (58):
- Arhgef1 (Rho guanine nucleotide exchange factor 1): Arhgef1<tm1.1Rmt>/Arhgef1<tm1.1Rmt> PMID:16286020
- Arid3a (AT-rich interaction domain 3A): Arid3a<tm1Pwt>/Arid3a<tm1Pwt> PMID:21199920
- Atp11c (ATPase, class VI, type 11C): Atp11c<m1Btlr>/Y PMID:21423172; Atp11c<ambr>/Y PMID:21423173
- Bcl10 (B cell leukemia/lymphoma 10): Bcl10<tm1Swm>/Bcl10<tm1Swm> PMID:12910267; Bcl10<m1Btlr>/Bcl10<m1Btlr>
- Bst1 (bone marrow stromal cell antigen 1): Bst1<tm1Thir>/Bst1<tm1Thir> PMID:9780166
- Btk (Bruton agammaglobulinemia tyrosine kinase): Btk<xid>/? PMID:9371815
- Card11 (caspase recruitment domain family, member 11): Card11<unm>/Card11<unm> PMID:12818157; Card11<m1Btlr>/Card11<m1Btlr> PMID:19260764; Card11<M7Btlr>/Card11<M7Btlr>; 2 more
- Cd19 (CD19 antigen): Cd19<tm1(cre)Cgn>/Cd19<tm1(cre)Cgn> PMID:12563260; Cd19<tm1Tft>/Cd19<tm1Tft> PMID:7542548; Cd19<tm1Tft>/Cd19<tm1Tft> PMID:11509585
- Cd6 (CD6 antigen): Cd6<tm1Linf>/Cd6<tm1Linf> PMID:27909060
- Cd79a (CD79A antigen (immunoglobulin-associated alpha)): Cd79a<tm1.1Cgn>/Cd79a<tm1.1Cgn> PMID:11514602; Cd79a<m2Btlr>/Cd79a<m2Btlr>
- Cd79b (CD79B antigen): Cd79b<m1Btlr>/Cd79b<m1Btlr>; Cd79b<M2Btlr>/Cd79b<M2Btlr>
- Cd81 (CD81 antigen): Cd81<tm1Tmiy>/Cd81<tm1Tmiy> PMID:9250665; Cd81<tm1Geha>/Cd81<tm1Geha> PMID:9380722
- Cyld (CYLD lysine 63 deubiquitinase): Cyld<tm1.1Awai>/Cyld<tm1.1Awai> PMID:17923499
- Dclre1c (DNA cross-link repair 1C): Dclre1c<m3Btlr>/Dclre1c<m3Btlr>
- Diaph1 (diaphanous related formin 1): Diaph1<M2Btlr>/Diaph1<M2Btlr>; Diaph1<M2Btlr>/Diaph1<+>
- Dll1 (delta like canonical Notch ligand 1): Dll1<tm1Gos>/Dll1<+> PMID:19562077
- Dock8 (dedicator of cytokinesis 8): Dock8<pri>/Dock8<pri> PMID:19898472; Dock8<m4Btlr>/Dock8<m4Btlr>
- Ebf1 (early B cell factor 1): Ebf1<m2Btlr>/Ebf1<m2Btlr>; Ebf1<M3Btlr>/Ebf1<M3Btlr>; Ebf1<M5Btlr>/Ebf1<M5Btlr>; 1 more
- Fnip1 (folliculin interacting protein 1): Fnip1<LPAB.1>/Fnip1<LPAB.1> PMID:22608497; Fnip1<Gt(RRM154)Byg>/Fnip1<Gt(RRM154)Byg> PMID:22709692; Fnip1<tm1.2Baba>/Fnip1<tm1.2Baba> PMID:22709692
- Gimap1 (GTPase, IMAP family member 1): Gimap1<m1Btlr>/Gimap1<m1Btlr>
- Gimap5 (GTPase, IMAP family member 5): Gimap5<m1Btlr>/Gimap5<m1Btlr> PMID:20190135
- Gt(ROSA)26Sor (gene trap ROSA 26, Philippe Soriano): Gt(ROSA)26Sor<tm2(Mirn150)Rsky>/Gt(ROSA)26Sor<tm2(Mirn150)Rsky> PMID:17923094; Gt(ROSA)26Sor<tm2.1(Mirn150)Rsky>/Gt(ROSA)26Sor<tm2.1(Mirn150)Rsky> PMID:17923094
- Igh-J (immunoglobulin heavy chain, joining region): Igh-J<tm1Aigl>/Igh-J<+> PMID:9653093
- Ighm (immunoglobulin heavy constant mu): Ighm<tm1.1(IGH-2)Cog>/Ighm<tm1.1(IGH-2)Cog> PMID:20133609
- Il5ra (interleukin 5 receptor, alpha): Il5ra<tm1Ktk>/Il5ra<tm1Ktk> PMID:15128785
- Il7r (interleukin 7 receptor): Il7r<tm1Iku>/Il7r<tm1Iku> PMID:8692964
- Jak3 (Janus kinase 3): Jak3<m3Btlr>/Jak3<m3Btlr>; Jak3<m8Btlr>/Jak3<m8Btlr>
- Lyn (Lyn proto-oncogene, Src family tyrosine kinase): Lyn<tm1Sor>/Lyn<tm1Sor> PMID:11509585
- m1Nish: X/m1Nish PMID:23690476
- Ms4a1 (membrane-spanning 4-domains, subfamily A, member 1): Ms4a1<tm1Tft>/Ms4a1<tm1Tft> PMID:14688067
- Myb (Myb proto-oncogene, transcription factor): Myb<tm1.1Cgn>/Myb<+> PMID:17923094
- Nfkb1 (nuclear factor of kappa light polypeptide gene enhancer in B cells 1, p105): Nfkb1<M4Btlr>/Nfkb1<M4Btlr>
- Nfkbid (nuclear factor of kappa light polypeptide gene enhancer in B cells inhibitor, delta): Nfkbid<m1Btlr>/Nfkbid<m1Btlr> PMID:22761313
- Nlrp1a (NLR family, pyrin domain containing 1A): Nlrp1a<m1Btlr>/Nlrp1a<m1Btlr>
- Notch2 (notch 2): Notch2<tm1Yha>/Notch2<+> PMID:12960298
- Pax5 (paired box 5): Pax5<tm1Mbu>/Pax5<tm1Mbu> PMID:8790871; Pax5<m3Btlr>/Pax5<m3Btlr>
- Pdcd1 (programmed cell death 1): Pdcd1<tm1.1Shr>/Pdcd1<tm1.1Shr> PMID:17911591
- Pfdn1 (prefoldin 1): Pfdn1<Gt(GTR1.3)1Rul>/Pfdn1<Gt(GTR1.3)1Rul> PMID:18566413
- Pik3ap1 (phosphoinositide-3-kinase adaptor protein 1): Pik3ap1<M3Btlr>/Pik3ap1<M3Btlr>
- Pik3cd (phosphatidylinositol-4,5-bisphosphate 3-kinase catalytic subunit delta): Pik3cd<tm1.1Bvan>/Pik3cd<tm1.1Bvan> PMID:12130661; Pik3cd<tm1Tnr>/Pik3cd<tm1Tnr> PMID:12235209; Pik3cd<m2Btlr>/Pik3cd<m2Btlr>; 1 more
- Pik3r1 (phosphoinositide-3-kinase regulatory subunit 1): Pik3r1<M2Btlr>/Pik3r1<+>
- Pld4 (phospholipase D family member 4): Pld4<tm1.2Nemz>/Pld4<tm1.2Nemz> PMID:30111894
- Pou2f2 (POU domain, class 2, transcription factor 2): Pou2f2<tm1Lmc>/Pou2f2<tm1Lmc> PMID:14978099
- Prkcb (protein kinase C, beta): Prkcb<tm1Tara>/Prkcb<tm1Tara> PMID:8670417; Prkcb<M4Btlr>/Prkcb<M4Btlr>; Prkcb<M6Btlr>/Prkcb<M6Btlr>
- Prkdc (protein kinase, DNA activated, catalytic polypeptide): Prkdc<m12Btlr>/Prkdc<m12Btlr>; Prkdc<M15Btlr>/Prkdc<M15Btlr>; Prkdc<m18Btlr>/Prkdc<m18Btlr>; 1 more
- Ptpn2 (protein tyrosine phosphatase, non-receptor type 2): Ptpn2<tm1Mtr>/Ptpn2<tm1Mtr> PMID:22590589; Ptpn2<tm2.1Ttig>/Ptpn2<tm2.1Ttig> PMID:22590589
- Ptpn6 (protein tyrosine phosphatase, non-receptor type 6): Ptpn6<M5Btlr>/Ptpn6<M5Btlr>
- Rac2 (Rac family small GTPase 2): Rac2<M2Btlr>/Rac2<M2Btlr>; Rac2<M2Btlr>/Rac2<+>
- Rel (Rel proto-oncogene, NFKB subunit): Rel<M1Btlr>/Rel<M1Btlr>; Rel<M2Btlr>/Rel<M2Btlr>
- Sh3bp2 (SH3-domain binding protein 2): Sh3bp2<tm1Rtpl>/Sh3bp2<tm1Rtpl> PMID:17283041
- Spns2 (SPNS lysolipid transporter 2, sphingosine-1-phosphate): Spns2<tm1.2Nmoc>/Spns2<tm1.2Nmoc> PMID:22406534; Spns2<tm1a(KOMP)Wtsi>/Spns2<tm1a(KOMP)Wtsi> PMID:22664872
- Sppl2a (signal peptide peptidase like 2A): Sppl2a<tm1Dgen>/Sppl2a<tm1Dgen> PMID:23267013; Sppl2a<tm1Basc>/Sppl2a<tm1Basc> PMID:23267015
- Stat1 (signal transducer and activator of transcription 1): Stat1<m4Btlr>/Stat1<m4Btlr>
- Stk4 (serine/threonine kinase 4): Stk4<m2Btlr>/Stk4<m2Btlr>
- Vav1 (vav guanine nucleotide exchange factor 1): Vav1<tm2Bbd>/Vav1<tm2Bbd> PMID:9601639; Vav1<tm2Bbd>/Vav1<tm2Bbd> PMID:10384109; Vav1<m1Btlr>/Vav1<m1Btlr>; 2 more
- Wbp1l (WW domain binding protein 1 like): Wbp1l<tm2a(EUCOMM)Hmgu>/Wbp1l<tm2a(EUCOMM)Hmgu> PMID:31845480
- Zeb1 (zinc finger E-box binding homeobox 1): Zeb1<m1Btlr>/Zeb1<m1Btlr> PMID:22761313
- Zfp574 (zinc finger protein 574): Zfp574<em1Btlr>/Zfp574<em1Btlr> PMID:39047044

Further genes annotated to more specific terms (27):
Arhgap17 Bach2 Bcl3 Blnk Cdh17 Cr2 Dapp1 Dock2 Ets1 Fgfr4 Hax1 Igh Ikzf1 Il6st Klhl14 Malt1 Nedd9 Niban3 Plcg2 Plcl2 Pnp Ptprc Sema4d Sfn Spi1
Themis Tlr8

Identifier: MP:0004978
Synonyms: decreased B1 cell number; reduced B-1 B cell number
Parent terms: is a abnormal B-1 B cell number; is a decreased mature B cell number
Child terms with annotated genes: decreased B-1a cell number (44); decreased B-1b cell number (13); absent B-1 B cells (11)
